Organism: Danio rerio
Source: Gene Ontology annotations
Aspect: biological process
Evidence codes: IBA biological aspect of ancestor; ISS sequence or structural similarity

Genes annotated directly (1):
- tafazzin (tafazzin, phospholipid-lysophospholipid transacylase): involved in, ISS; IBA

GO term: cardiolipin acyl-chain remodeling
Remodeling the acyl chains of premature (de novo synthesized) cardiolipin (1,3-bis(3-phosphatidyl)glycerol), through sequential deacylation and re-acylation reactions, to generate mature cardiolipin containing high-levels of unsaturated fatty acids.
Identifier: GO:0035965
Synonyms: cardiolipin acyl-chain remodelling
Parent terms: is a cardiolipin metabolic process
